N(1)-acetylpolyamine oxidase activity
Danio rerio, Gene Ontology annotations

Catalysis of the reaction: N(1)-acetylspermine + O2 + H2O = 3-acetamidopropanal + spermidine + H2O2. Also converts N(1)-acetylspermidine to putrescine, and N(1),N(12)-diacetylspermine to N(1)-acetylspermidine.

Identifier: GO:0052903
Parent terms: is a polyamine oxidase activity
Aspect: molecular function
Evidence codes: IEA electronic annotation

Genes annotated directly (2):
- paox (polyamine oxidase): enables, IEA
- smox (spermine oxidase): enables, IEA
